Human papillomavirus 179 E1 protein (gene: E1)
Homo sapiens, Enrichr library Virus-Host PPI P-HIPSTer 2020

Set type: human proteins that interact, or are predicted to interact, with a virus or viral protein
Resource: http://phipster.org/

Genes (21):
TERF1, STAT1, SUMO1, TRIM28, VCAM1, GRB2, ATM, TK1, TERF2, RAD23B, FN1, BAG3, SQSTM1, TAP2, NPM1, UBC, ELAVL1, STAT3, SRC, VCP, APP
